# ectodermal dysplasia and immunodeficiency 1

Organism: Homo sapiens
Source: GenCC gene-disease validity submissions

Genes (1):
- IKBKG (inhibitor of nuclear factor kappa B kinase regulatory subunit gamma): definitive (x-linked, G2P) PMID:117248 PMID:11047757

Identifier: MONDO:0020740
